UBE2Q1-AS1
Homo sapiens, Enrichr library lncHUB lncRNA Co-Expression

Set type: genes whose expression correlates most with the named gene across public RNA-seq samples
Resource: https://amp.pharm.mssm.edu/lnchub/

Genes (100):
- ACBD3 (acyl-CoA binding domain containing 3)
- ADAR (adenosine deaminase RNA specific)
- ADIPOR1 (adiponectin receptor 1)
- AMMECR1L (AMMECR1 like)
- APH1A (aph-1A gamma-secretase subunit)
- ARHGEF11 (Rho guanine nucleotide exchange factor 11)
- ARNT (aryl hydrocarbon receptor nuclear translocator)
- ATF6 (activating transcription factor 6)
- B4GALT3 (beta-1,4-galactosyltransferase 3)
- BLZF1 (basic leucine zipper nuclear factor 1)
- CCT3 (chaperonin containing TCP1 subunit 3)
- CENPL (centromere protein L)
- CERS2 (ceramide synthase 2)
- CHD1L (chromodomain helicase DNA binding protein 1 like)
- COPA (coat protein complex I subunit alpha)
- CRTC2 (CREB regulated transcription coactivator 2)
- DAP3 (death associated protein 3)
- DARS2 (aspartyl-tRNA synthetase 2, mitochondrial)
- DDX59 (DEAD-box helicase 59)
- DEDD (death effector domain containing)
- DUSP12 (dual specificity phosphatase 12)
- ENTREP3 (endosomal transmembrane epsin interactor 3)
- EPRS1 (glutamyl-prolyl-tRNA synthetase 1)
- ETV3 (ETS variant transcription factor 3)
- EXOC8 (exocyst complex component 8)
- FAM20B (FAM20B glycosaminoglycan xylosylkinase)
- FLAD1 (flavin adenine dinucleotide synthetase 1)
- GARIN2 (golgi associated RAB2 interactor family member 2)
- GBA1 (glucosylceramidase beta 1)
- GLMP (glycosylated lysosomal membrane protein)
- GMCL2 (germ cell-less 2, spermatogenesis associated)
- GON4L (gon-4 like)
- GPATCH4 (G-patch domain containing 4 (gene/pseudogene))
- GPHRA (golgi pH regulator A)
- GPHRB (golgi pH regulator B)
- HARBI1 (harbinger transposase derived 1)
- HAX1 (HCLS1 associated protein X-1)
- HDGF (heparin binding growth factor)
- HEATR1 (HEAT repeat containing 1)
- IARS2 (isoleucyl-tRNA synthetase 2, mitochondrial)
- ILF2 (interleukin enhancer binding factor 2)
- INTS7 (integrator complex subunit 7)
- IPO9 (importin 9)
- ISG20L2 (interferon stimulated exonuclease gene 20 like 2)
- KIF4B (kinesin family member 4B)
- KLHL12 (kelch like family member 12)
- LTAP1 (lipid transport auxiliary protein 1)
- LYSMD1 (LysM domain containing 1)
- METTL13 (methyltransferase 13, eEF1A N-terminus and K55)
- NCSTN (nicastrin)
- NDUFS2 (NADH:ubiquinone oxidoreductase core subunit S2)
- NT5C1B-RDH14 (NT5C1B-RDH14 readthrough)
- OTUD7B (OTU deubiquitinase 7B)
- PEX11B (peroxisomal biogenesis factor 11 beta)
- PEX19 (peroxisomal biogenesis factor 19)
- PI4KB (phosphatidylinositol 4-kinase beta)
- PIP5K1A (phosphatidylinositol-4-phosphate 5-kinase type 1 alpha)
- POGK (pogo transposable element derived with KRAB domain)
- POLR3C (RNA polymerase III subunit C)
- PRCC (proline rich mitotic checkpoint control factor)
- PRUNE1 (prune exopolyphosphatase 1)
- PYGO2 (pygopus family PHD finger 2)
- RABIF (RAB interacting factor)
- RBBP5 (RB binding protein 5, histone lysine methyltransferase complex subunit)
- RPEL1 (ribulose-5-phosphate-3-epimerase like 1)
- RPRD2 (regulation of nuclear pre-mRNA domain containing 2)
- RRP15 (ribosomal RNA processing 15 homolog)
- SCAMP3 (secretory carrier membrane protein 3)
- SDE2 (spliceosome associated SDE2)
- SDHC (succinate dehydrogenase complex subunit C)
- SETDB1 (SET domain bifurcated histone lysine methyltransferase 1)
- SLC25A44 (solute carrier family 25 member 44)
- SLC39A1 (solute carrier family 39 member 1)
- SLC9B1 (solute carrier family 9 member B1)
- SMG5 (SMG5 nonsense mediated mRNA decay factor)
- SMG7 (SMG7 nonsense mediated mRNA decay factor)
- SMG8 (SMG8 nonsense mediated mRNA decay factor)
- SPRTN (SprT-like N-terminal domain)
- TADA1 (transcriptional adaptor 1)
- TAF1A (TATA-box binding protein associated factor, RNA polymerase I subunit A)
- TAF5L (TATA-box binding protein associated factor 5 like)
- TARS2 (threonyl-tRNA synthetase 2, mitochondrial)
- TFB2M (transcription factor B2, mitochondrial)
- TIMM17A (translocase of inner mitochondrial membrane 17A)
- TIPRL (TOR signaling pathway regulator)
- TPM3 (tropomyosin 3)
- TRMT1L (tRNA methyltransferase 1L)
- TSGA13 (testis specific 13)
- TSNAX (translin associated factor X)
- TSNAX-DISC1 (TSNAX-DISC1 readthrough (NMD candidate))
- UBAP2L (ubiquitin associated protein 2 like)
- UBE2Q1 (ubiquitin conjugating enzyme E2 Q1)
- UBQLN4 (ubiquilin 4)
- UCHL5 (ubiquitin C-terminal hydrolase L5)
- URB2 (URB2 ribosome biogenesis homolog)
- UTP25 (UTP25 small subunit processome component)
- YY1AP1 (YY1 associated protein 1)
- ZBTB9 (zinc finger and BTB domain containing 9)
- ZNF669 (zinc finger protein 669)
- ZNF687 (zinc finger protein 687)
